chromosome 3q29 microdeletion syndrome
Homo sapiens, Alliance of Genome Resources disease annotations

A chromosomal deletion syndrome that has material basis in deletion of the chromosome 3q29 region.

Identifier: DOID:0060419
Synonyms: 3q29 recurrent deletion; 3q subtelomere deletion syndrome; 3qter deletion; microdeletion 3q29 syndrome
Parent terms: is a chromosomal deletion syndrome; is a intellectual disability; is a Developmental Disabilities
Evidence codes: IEA electronic annotation

Associated genes (14):
- MELTF (melanotransferrin): implicated via orthology, IEA based on Tsf2 (Dme)
- HSD17B6 (hydroxysteroid 17-beta dehydrogenase 6): implicated via orthology, IEA based on CG8888 (Dme)
- SLC51A (solute carrier family 51 member A): implicated via orthology, IEA based on CG6836 (Dme)
- BDH1 (3-hydroxybutyrate dehydrogenase 1): implicated via orthology, IEA based on CG8888 (Dme)
- DLG2 (discs large MAGUK scaffold protein 2): implicated via orthology, IEA based on dlg1 (Dme)
- DLG3 (discs large MAGUK scaffold protein 3): implicated via orthology, IEA based on dlg1 (Dme)
- DLG4 (discs large MAGUK scaffold protein 4): implicated via orthology, IEA based on dlg1 (Dme)
- FBXO45 (F-box protein 45): implicated via orthology, IEA based on Fsn (Dme)
- LTF (lactotransferrin): implicated via orthology, IEA based on Tsf2 (Dme)
- DLG1 (discs large MAGUK scaffold protein 1): implicated via orthology, IEA based on dlg1 (Dme)
- NCBP2L (nuclear cap binding protein subunit 2 like): implicated via orthology, IEA based on Cbp20 (Dme)
- NCBP2 (nuclear cap binding protein subunit 2): implicated via orthology, IEA based on Cbp20 (Dme)
- TF (transferrin): implicated via orthology, IEA based on Tsf2 (Dme)
- SDR9C7 (short chain dehydrogenase/reductase family 9C member 7): implicated via orthology, IEA based on CG8888 (Dme)
